Organism: Homo sapiens
Source: Harmonizome dataset HMDB Metabolites of Enzymes
Set type: metabolite
Association: protein-metabolite associations by manual literature curation
Measurement: association by literature curation

Genes (34):
- CEL (carboxyl ester lipase)
- APOA4 (apolipoprotein A4)
- CETP (cholesteryl ester transfer protein)
- PNLIPRP1 (pancreatic lipase related protein 1)
- MOGAT2 (monoacylglycerol O-acyltransferase 2)
- MOGAT3 (monoacylglycerol O-acyltransferase 3)
- CPT2 (carnitine palmitoyltransferase 2)
- CD36 (CD36 molecule (CD36 blood group))
- LPL (lipoprotein lipase)
- MGLL (monoglyceride lipase)
- CES1 (carboxylesterase 1)
- P4HB (prolyl 4-hydroxylase subunit beta)
- APOA1 (apolipoprotein A1)
- APOB (apolipoprotein B)
- MTTP (microsomal triglyceride transfer protein)
- CPT1A (carnitine palmitoyltransferase 1A)
- CPT1B (carnitine palmitoyltransferase 1B)
- DGAT2 (diacylglycerol O-acyltransferase 2)
- DGAT1 (diacylglycerol O-acyltransferase 1)
- PNLIPRP2 (pancreatic lipase related protein 2 (gene/pseudogene))
- APOC3 (apolipoprotein C3)
- PNPLA3 (patatin like domain 3, 1-acylglycerol-3-phosphate O-acyltransferase)
- LIPE (lipase E, hormone sensitive type)
- LIPC (lipase C, hepatic type)
- APOE (apolipoprotein E)
- LIPA (lipase A, lysosomal acid type)
- LIPG (lipase G, endothelial type)
- LIPF (lipase F, gastric type)
- PNPLA4 (patatin like domain 4, phospholipase and triacylglycerol lipase)
- MOGAT1 (monoacylglycerol O-acyltransferase 1)
- PLB1 (phospholipase B1)
- PNLIP (pancreatic lipase)
- APOA5 (apolipoprotein A5)
- SLC27A1 (solute carrier family 27 member 1)

Set: TG(22:1(13Z)/15:0/22:5(7Z,10Z,13Z,16Z,19Z))
Link: http://www.hmdb.ca/metabolites/HMDB51439
